Organism: Drosophila melanogaster
Source: FlyEnrichr library GO Biological Process GeneRIF
Set type: genes linked to the term through PubMed papers that mention both

Genes (10):
if, Mp, Sdc, pip, 192347, beta4GalT7, sli, robo1, kon, Hs2st

Gene list: chondroitin sulfate metabolic process (GO:0030204)
